Organism: Homo sapiens
Source: Harmonizome dataset GWASdb SNP-Phenotype Associations
Set type: phenotype
Association: gene-phenotype associations by manual GWAS curation
Measurement: genetic association by data aggregation from genome-wide association and other genetic association studies

Genes (73):
- UGT1A10 (UDP glucuronosyltransferase family 1 member A10)
- UGT1A3 (UDP glucuronosyltransferase family 1 member A3)
- UGT1A7 (UDP glucuronosyltransferase family 1 member A7)
- UGT1A6 (UDP glucuronosyltransferase family 1 member A6)
- UGT1A8 (UDP glucuronosyltransferase family 1 member A8)
- MROH2A (maestro heat like repeat family member 2A)
- UGT1A1 (UDP glucuronosyltransferase family 1 member A1)
- UGT1A4 (UDP glucuronosyltransferase family 1 member A4)
- USP40 (ubiquitin specific peptidase 40)
- DGKD (diacylglycerol kinase delta)
- SLCO1B3 (solute carrier organic anion transporter family member 1B3)
- PLA2R1 (phospholipase A2 receptor 1)
- SLCO1B1 (solute carrier organic anion transporter family member 1B1)
- CFAP45 (cilia and flagella associated protein 45)
- DCHS2 (dachsous cadherin-related 2)
- SAG (S-antigen visual arrestin)
- ATG16L1 (autophagy related 16 like 1)
- TKTL1 (transketolase like 1)
- ORMDL1 (ORMDL sphingolipid biosynthesis regulator 1)
- SLCO1A2 (solute carrier organic anion transporter family member 1A2)
- EPCIP-AS1 (EPCIP antisense RNA 1)
- TMEM187 (transmembrane protein 187)
- EXOSC2 (exosome component 2)
- SLC67A1 (solute carrier family 67 member 1)
- UGT1A5 (UDP glucuronosyltransferase family 1 member A5)
- MSL3B (MSL complex subunit 3B)
- TDRP (testis development related protein)
- SLC39A8 (solute carrier family 39 member 8)
- NALCN (sodium leak channel, non-selective)
- HJURP (Holliday junction recognition protein)
- ACOXL (acyl-CoA oxidase like)
- ZNRF3 (zinc and ring finger 3)
- ERCC4 (ERCC excision repair 4, endonuclease catalytic subunit)
- EMSY (EMSY transcriptional repressor, BRCA2 interacting)
- SHISA9 (shisa family member 9)
- ASZ1 (ankyrin repeat, SAM and basic leucine zipper domain containing 1)
- CNTN1 (contactin 1)
- PLXNA4 (plexin A4)
- KLHL1 (kelch like family member 1)
- ARHGEF7 (Rho guanine nucleotide exchange factor 7)
- PRDM16 (PR/SET domain 16)
- EXOC6B (exocyst complex component 6B)
- ADGRL3 (adhesion G protein-coupled receptor L3)
- KRCC1 (lysine rich coiled-coil 1)
- SLC8A3 (solute carrier family 8 member A3)
- PLPPR1 (phospholipid phosphatase related 1)
- SLIT3 (slit guidance ligand 3)
- XXYLT1 (xyloside xylosyltransferase 1)
- GUCY1B2 (guanylate cyclase 1 soluble subunit beta 2 (pseudogene))
- LOC285423
- SLC17A1 (solute carrier family 17 member 1)
- PCP4 (Purkinje cell protein 4)
- TSHZ2 (teashirt zinc finger homeobox 2)
- LOC392232
- STK32B (serine/threonine kinase 32B)
- CCSER1 (coiled-coil serine rich protein 1)
- PSD3 (pleckstrin and Sec7 domain containing 3)
- GRHL1 (grainyhead like transcription factor 1)
- CDH13 (cadherin 13)
- SLCO1C1 (solute carrier organic anion transporter family member 1C1)
- EFCAB6 (EF-hand calcium binding domain 6)
- THSD7B (thrombospondin type 1 domain containing 7B)
- PDE4D (phosphodiesterase 4D)
- ZNF717 (zinc finger protein 717)
- WDR72 (WD repeat domain 72)
- FBLN1 (fibulin 1)
- ITPRIP (inositol 1,4,5-trisphosphate receptor interacting protein)
- LDLRAD4 (low density lipoprotein receptor class A domain containing 4)
- ERBB4 (erb-b2 receptor tyrosine kinase 4)
- CHD9 (chromodomain helicase DNA binding protein 9)
- ZC2HC1B (zinc finger C2HC-type containing 1B)
- DMD (dystrophin)
- AWAT2 (acyl-CoA wax alcohol acyltransferase 2)

Set: hyperbilirubinemia
An inherited metabolic disorder that involves elevated levels of bilirubin resulting from disruption of bilirubin metabolism. (Human Disease Ontology, DOID_2741)
Link: http://jjwanglab.org/gwasdb/gwasdb2/gwasdb2/go_trait/HP:0002904
